positive regulation of transport
Gallus gallus, Gene Ontology annotations

Any process that activates or increases the frequency, rate or extent of the directed movement of substances (such as macromolecules, small molecules, ions) into, out of or within a cell, or between cells, by means of some agent such as a transporter or pore.

Identifier: GO:0051050
Synonyms: up regulation of transport; up-regulation of transport; upregulation of transport
Parent terms: is a positive regulation of biological process; is a regulation of transport
Regulates: positively regulates transport
Child terms with annotated genes: positive regulation of vesicle fusion (15); positive regulation of nucleobase-containing compound transport (3); positive regulation of lipid transport (44); positive regulation of intracellular transport (73); positive regulation of transporter activity (3); positive regulation of organic acid transport (13); positive regulation of transmembrane transport (54); positive regulation of monoatomic ion transport (49); positive regulation of endocytosis (55); positive regulation of secretion (121); positive regulation of protein transport (109); positive regulation of neurotransmitter transport (5); positive regulation of amine transport (7); positive regulation of mitochondrial outer membrane permeabilization involved in apoptotic signaling pathway (2); positive regulation of synaptic vesicle transport (1); positive regulation of synaptic vesicle recycling (2); positive regulation of intralumenal vesicle formation (2); positive regulation of synaptic vesicle clustering (1); positive regulation of renal water transport (1)
Aspect: biological process
Further genes annotated only to more specific terms: 352
Evidence codes: IEA electronic annotation

Genes annotated directly: involved in, IEA (6):
- SYT7 (synaptotagmin VII)
- HIP1R (huntingtin interacting protein 1 related)
- RUFY4 (RUN and FYVE domain containing 4)
- CACNA1D (calcium voltage-gated channel subunit alpha1 D)
- A0A8V0YJ50
- APPL1 (adaptor protein, phosphotyrosine interacting with PH domain and leucine zipper 1)
